methylmalonic aciduria due to methylmalonyl-CoA mutase deficiency
Xenopus laevis, Alliance of Genome Resources disease annotations

A methylmalonic acidemia characterized by accumulation of methylmalonic acid in the blood that is unresponsive to vitamn B12 therapy and that has material basis in mutation in the MUT gene on chromosome 6p12.3.

Identifier: DOID:0060740
Synonyms: MAMM; methylmalonic acidemia due to methylmalonyl-CoA mutase deficiency; MMA due to MCM Deficiency; vitamin B12-unresponsive methylmalonic aciduria
Parent terms: is a methylmalonic acidemia
Evidence codes: IEA electronic annotation

Associated genes (1):
- mmut.S (methylmalonyl-CoA mutase S homeolog): implicated via orthology, IEA based on MMUT (Hsa)
